Organism: Homo sapiens
Source: miEAA, miRTarBase mature

microRNAs (24):
hsa-miR-1285-3p, hsa-miR-196a-3p, hsa-miR-25-3p, hsa-miR-3187-5p, hsa-miR-32-5p, hsa-miR-363-3p, hsa-miR-367-3p, hsa-miR-4325, hsa-miR-455-3p, hsa-miR-508-5p, hsa-miR-5189-5p, hsa-miR-612, hsa-miR-6499-3p, hsa-miR-6512-3p, hsa-miR-6516-5p, hsa-miR-661, hsa-miR-6720-5p, hsa-miR-6807-5p, hsa-miR-6860, hsa-miR-766-3p, hsa-miR-7703, hsa-miR-92a-3p, hsa-miR-92b-3p, hsa-miR-939-3p

microRNA set: TATDN3
